neuron projection fasciculation
Homo sapiens, Gene Ontology annotations

The collection of neuronal projections into a bundle of rods, known as a fascicle.

Identifier: GO:0106030
Parent terms: is a neuron projection development
Child terms with annotated genes: axonal fasciculation (17)
Aspect: biological process
Evidence codes: IEA electronic annotation; ISS sequence or structural similarity

Genes annotated directly (2):
- EPHA4 (EPH receptor A4): involved in, ISS (occurs in cochlear ganglion; part of neuron projection guidance); IEA
- AMIGO1 (adhesion molecule with Ig like domain 1): involved in, IEA

Further genes annotated to more specific terms (15):
ARHGAP35, CASP3, CDK5R1, CNTN4, CRTAC1, EFNA5, EPHA3, EPHA5, EPHB2, EPHB3, MEGF8, NRCAM, RTN4, SEMA5A, TNFRSF21
